# cip1

Organism: Homo sapiens
Source: Harmonizome dataset GeneRIF Biological Term Annotations
Set type: biological term
Association: gene-biological term associations from literature-supported statements describing functions of genes
Measurement: association by literature curation

Genes (7):
BMP4, CDKN1A, CDKN1B, CIB1, KLF6, PRKCA, PRKCB
